Set: EATING DISORDERS
Species: Homo sapiens
Database: Enrichr library GWAS Catalog 2025
Set type: genes mapped to variants associated with a trait
Resource: https://www.ebi.ac.uk/gwas

Genes (19):
- TEKT5 (tektin 5)
- DLGAP1 (DLG associated protein 1)
- LEKR1 (leucine, glutamate and lysine rich 1)
- CCNL1 (cyclin L1)
- SEMA6D (semaphorin 6D)
- KCNK5 (potassium two pore domain channel subfamily K member 5)
- FLG2 (filaggrin 2)
- FLG (filaggrin)
- EMP2 (epithelial membrane protein 2)
- SAYSD1 (SAYSVFN motif domain containing 1)
- SHC4 (SHC adaptor protein 4)
- CAMK1D (calcium/calmodulin dependent protein kinase ID)
- TRPS1 (transcriptional repressor GATA binding 1)
- RASGRF2 (Ras protein specific guanine nucleotide releasing factor 2)
- RUFY1 (RUN and FYVE domain containing 1)
- CRNN (cornulin)
- ATP8A2 (ATPase phospholipid transporting 8A2)
- ADH7 (alcohol dehydrogenase 7 (class IV), mu or sigma polypeptide)
- MACROD2 (mono-ADP ribosylhydrolase 2)
